HMDB Metabolites of Enzymes
Organism: Homo sapiens
Source: Harmonizome
Biomolecular interactions between metabolites and proteins, such as processing enzymes, curated from literature

CL(18:2(9Z,12Z)/18:2(9Z,12Z)/18:1(11Z)/16:0): APOH, CRLS1, LCLAT1
Prostaglandin I2: PTGIR, PTGIS, PTGS2
  A prostaglandins I that has formula C20H32O5. (Chemical Entities of Biological Interest Ontology, CHEBI_15552)
CL(18:2(9Z,12Z)/18:2(9Z,12Z)/20:4(5Z,8Z,11Z,14Z)/22:6(4Z,7Z,10Z,13Z,16Z,19Z)): APOH, CRLS1, LCLAT1
Auranofin: IKBKB, PRDX5
trans-3-Chloro-2-propene-1-ol: ADH5
Thiamine monophosphate: NTPCR, PHPT1
D-Myo-inositol 3,4,5,6-tetrakisphosphate: ITPK1
5-Amino-6-ribitylamino uracil: PHPT1
Dehydrodolichol diphosphate: DHDDS
PG(18:3(9Z,12Z,15Z)/18:3(9Z,12Z,15Z)): LPGAT1
Alpha-L-fucose: FUOM
  A L-fucopyranose having alpha-configuration at the anomeric centre. (Chemical Entities of Biological Interest Ontology, CHEBI_42548)
Fucose 1-phosphate: FPGT, FCSK
D-Mannose 1-phosphate: GMPPA, GMPPB, PGM2, PMM1, PMM2
  A mannose phosphate that is D-mannose carrying a phosphate group at position 1. (Chemical Entities of Biological Interest Ontology, CHEBI_35374)
N-Acetyl-b-glucosaminylamine: AGA
trans-2-Enoyl-OPC4-CoA: ACOX1, ACOX3
  An organic molecule that has formula C35H54N7O18P3S. (Chemical Entities of Biological Interest Ontology, CHEBI_80457)
CL(20:4(5Z,8Z,11Z,14Z)/20:4(5Z,8Z,11Z,14Z)/18:1(11Z)/18:1(11Z)): APOH, CRLS1, LCLAT1
Alpha-D-Glucose 1,6-bisphosphate: COX5A, PGM2, PGM2L1, PMM2
  A D-glucose 1,6-bisphosphate in which both phosphate groups are monophosphates. (Chemical Entities of Biological Interest Ontology, CHEBI_18148)
N-Acetyl-L-phenylalanine: GLYAT, GLYATL1, GLYATL2
  The N-acetyl derivative of L-phenylalanine. (Chemical Entities of Biological Interest Ontology, CHEBI_16259)
Androstan-3alpha,17beta-diol: AKR1C4
CL(18:2(9Z,12Z)/18:2(9Z,12Z)/18:1(9Z)/18:1(11Z)): APOH, CRLS1, LCLAT1
7-Methyl-3-oxo-6-octenoyl-CoA: HMGCL
N-Acetyl-9-O-acetylneuraminic acid: RTCA
  A N-acetyl-O-acetylneuraminic acid that has formula C13H21NO10. (Chemical Entities of Biological Interest Ontology, CHEBI_21500)
trans-3-Hexenoyl-CoA: DECR1
CL(18:2(9Z,12Z)/18:2(9Z,12Z)/18:1(9Z)/16:1(9Z)): APOH, CRLS1, LCLAT1
D-Arginine: DAO
  A D-alpha-amino acid that is the D-isomer of arginine. (Chemical Entities of Biological Interest Ontology, CHEBI_15816)
Tipranavir: CYP2C19, CYP2D6, CYP3A4
  A pyridine-2-sulfonamide substituted at C-5 by a trifluoromethyl group and at the sulfonamide nitrogen by a dihydropyrone-containing m-tolyl substituent. It is an HIV-1 protease inhibitor. (Chemical Entities of Biological Interest Ontology, CHEBI_63628)
3-beta-Hydroxy-4-beta-methyl-5-alpha-cholest-7-ene-4-alpha-carbaldehyde: MSMO1
  A 3beta-sterol that has formula C29H48O2. (Chemical Entities of Biological Interest Ontology, CHEBI_16286)
Beta-Sitosterol: DHCR24
3-O-beta-D-Galactopyranosyl-L-arabinose: CYP3A4
4,4-Dimethyl-5-alpha-cholest-7-en-3-beta-ol: MSMO1
  A cholestanoid that is 5alpha-cholest-7-ene substituted by a beta-hydroxy group at position 3 and two methyl groups at position 4. (Chemical Entities of Biological Interest Ontology, CHEBI_16455)
